Organism: Canis lupus familiaris
Source: Gene Ontology annotations
Aspect: biological process
Evidence codes: IEA electronic annotation

Genes annotated directly (3):
- ERCC4 (ERCC excision repair 4, endonuclease catalytic subunit): involved in, IEA
- TERF2 (telomeric repeat binding factor 2): involved in, IEA
- TERF2IP (TERF2 interacting protein): involved in, IEA

Further genes annotated to more specific terms (14):
ACD, PIF1, TEN1, TNKS2, XRCC1, STN1, RAD50, TINF2, ATM, GNL3L, TERF1, SLX4, NAT10, EXOSC10

GO term: negative regulation of telomere maintenance
Any process that stops, prevents, or reduces the frequency, rate or extent of a process that affects and monitors the activity of telomeric proteins and the length of telomeric DNA.
Identifier: GO:0032205
Synonyms: down regulation of telomere maintenance; down-regulation of telomere maintenance; downregulation of telomere maintenance
Parent terms: is a regulation of telomere maintenance; is a negative regulation of DNA metabolic process; is a negative regulation of chromosome organization
Regulates: negatively regulates telomere maintenance
Child terms with annotated genes: negative regulation of telomere maintenance via recombination (1); negative regulation of telomere capping (5); negative regulation of telomere maintenance via telomere lengthening (13); negative regulation of telomere maintenance in response to DNA damage (2); negative regulation of telomeric loop disassembly (2)
